GOCC_RIBONUCLEOPROTEIN_GRANULE
Homo sapiens, MSigDB 2026.2.Hs, GO cellular component

ribonucleoprotein granule

Exact source: GO:0035770

Members (703):
PRPF40A, PATL2, USPL1, PABPC1L2A, AK6, MOV10L1, MAML2, POLDIP3, PABPC1, PRKAA1, DCP2, ZC3H8, RSBN1L, NR2F6, RREB1, GARRE1, RBM8A, HDAC5, WRAP53, TFIP11, UNC45A, COIL, SLU7, TUT1, NR4A2,
LSM10, RBM15B, ZC3H14, RAD18, BRD1, RADX, SNRNP40, MBD4, JADE1, WHR1, SMN2, S100PBP, NDC80, SYMPK, FANCG, SF3A1, SPOP, RPS6, EWSR1, SIRT7, RUVBL1, RPTOR, HAX1, SMG7, BTBD1,
KHNYN, PIN1, TUBA1A, SCARNA17, DYNC1I1, ZAR1, KMT2E, EPAS1, PSMC3, LMNA, ITPKC, ZC3H11C, MAPK14, CELF1, VRK1, PPIG, PRKACA, WTIP, ASCC3, MAPT, RING1, POLR2D, EIF4ENIF1, TERT, PPP1CC,
LHPP, SERPINB1, DDX6, GRB7, TRIM22, HELZ2, STAU2, DGKQ, HINFP, ATF4, XPO1, PYHIN1, ZFP36, PSMA2, HEXIM2, TRIM5, MAML3, ANKRD34B, DDX17, MCRIP2, PRP4K, PIAS1, TRIM71, ZC3H11B, APOBEC3A,
CHD5, FAM76A, AFF2, DDX28, DDX3X, DCPS, TOP1, SRSF8, TNRC6B, RBM25, HIF3A, SCARNA5, CIRSR, FBL, ATPAF2, NCAPG2, PRPF18, APOBEC3C, TRIM25, PQBP1, ICE2, TCF12, EHMT2, HENMT1, ARIH1,
DDX3Y, IK, RSRC1, BMP2K, PRPF6, BCL6, MTREX, WAC, CNOT8, THOC7, BRD2, NUGGC, UBL5, PAK2, FASTKD1, CAPRIN1, VIRMA, THAP7, RC3H2, ZNFX1, ZNF638, SF3B1, DDX25, CASC3, PNN,
CPEB1, METTL3, NPM1, FASTKD5, CBY1, TOPORS, TNRC6A, DHX36, ZNF446, SRSF1, SF3B2, TDRD5, LARP4B, SYNE1, SMNDC1, PPIE, IQGAP1, ILRUN, PPP1R8, FBLL1, ZFP36L1, SRSF5, EXD1, PSMA4, SRSF4,
EDC3, RNPS1, RDM1, ENDOV, ZC3H12D, EIF4EBP2, APBB1, CEP112, ZPR1, CLOCK, FASTKD2, CDK11B, IGF2BP2, EAF2, SON, BANP, DUSP11, TUT4, S100A11, TCP11L2, GEMIN4, SAP30BP, ZBTB18, YTHDF1, DYRK1A,
OIP5, YTHDF2, PABPC5, RNF135, FYTTD1, MEX3A, COP1, PAN3, PRRC2A, NANOS2, LSM14B, ANG, SGO1, CALML6, CLK3, RNF34, DDX5, ESX1, CBX4, CSNK1A1, QKI, PPP1R16B, PNRC2, BPI, WBP4,
PSPC1, PDX1, OGG1, ANKS1B, CWC15, SF3A3, DCP1A, MBNL1, LPXN, CNOT2, SMC5, MSX2, AGO1, CRNKL1, PPP4R3A, AGO2, TUBB, BCLAF1, ALYREF, SRRM2, LITAF, AP5Z1, AKAP8L, EIF3B, SRP54,
TRIM21, TOE1, DDX42, ASCC1, TRIM23, TAF5L, CDYL, EIF4A1, NR1H4, PTBP1, MEOX2, SMN1, DDX19A, DYRK3, HSF4, MAPK9, CLK2, RCHY1, KIF22, PABPC3, PABPC1L, PUM2, PUM1, HNRNPU, FASTKD4,
TKT, HIPK2, CRY2, ATXN2, FAM107A, CIRBP, XRN1, SRSF6, ATOH8, ZNF217, HIPK1, CNOT1, PSME4, FLG, CDK12, KAT6A, EIF2S1, ANKRD34A, HSPB7, USH1G, NUCLEOLIN, INPPL1, EAPP, TDRD7, ZFAND1,
VPS72, ADAMTS4, PSMA6, TMEM179B, CPSF6, RTEL1, PNISR, SHFL, YTHDF3, HBP1, CACNB4, SNW1, MORF4L1, PABPN1, SRSF11, TIA1, RBM10, SMC4, HDAC4, SNRPG, ELAVL1, MAP1LC3C, MRTFB, NR0B1, TENM1,
BASP1, HOXA6, GLI3, PRRC2B, NANOS3, SRY, SCAPER, SPRTN, NEAT1, UHMK1, TDRD6, DGKZ, IGF2BP1, SSB, PRKAA2, DHX30, SMG5, DACH1, CCNL1, NHP2, ZBTB16, OGFOD1, CDK13, HP1BP3, NOC3L,
SUMO1, RBM39, PSMC2, LSM6, APOBEC3B, LARP4, FOXO4, ZAR1L, MEX3B, AR, ZNF830, NUDT21, GAR1, PRPF19, PIAS3, PIWIL4, SRSF10, ARGLU1, G3BP2, RBM20, YLPM1, DDX19B, RC3H1, INA, SMU1,
GATAD2A, ZNF106, SART1, CDK2, PRPF4, ZNF473, PABPC4, SOX2, MAEL, GTF2H2, PARN, BTBD2, BCAS2, C9orf72, BNIP3L, FAM76B, TDRKH, NR4A1, PSKH1, PRPF31, APEX1, PRPF8, LSM4, EFTUD2, FXR2,
PKP1, ZC3H18, WT1, NXF1, WTAP, NFATC4, KPNB1, TDRD1, NRIP1, CDC34, CWC22, STK17A, RPL6, SNRPB2, CBLL1, RBM4, HSBP1, EAF1, SMURF2, PIP5K1A, NFKBIZ, ARL6IP4, SFMBT2, LSM14A, NRDE2,
LIMK1, PALB2, THOC3, FAM184A, NEK6, PATL1, ISY1, POMP, NOCT, SRSF9, LSG1, NUFIP2, SMG1, FTO, ANKRD34C, DHX15, GTSF1, ZC3H11A, PRRC2C, PIAS2, CNOT3, MBD1, SART3, HIF1A, FXR1,
CDC42, HNRNPM, HSPB3, KAZN, GATAD2B, HMBOX1, APOBEC3F, NBDY, MSL1, ACTB, MYH1, RPS4X, NOP10, THOC2, YTHDC1, IL15, U2AF1, TARDBP, APOBEC3G, FMR1, CHTOP, CTR9, PPP4R3B, USP5, UPF1,
CACTIN, FASTKD3, HNRNPA2B1, LSM1, API5, ACIN1, THOC1, CNOT7, DKC1, H2AX, EIF4E, SGK1, CSDE1, SRPK1, IFI16, PIWIL3, MCRIP1, RPLP0, TNRC6C, AICDA, ASZ1, LSM3, ROCK2, CDC40, LUC7L2,
THRAP3, HSF1, SAMD4A, RPL28, CD274, BMAL1, RBPMS2, HABP4, SNHG10, VCP, AGO4, NOP58, C12orf57, EDC4, DDX4, MEF2C, GTF2H4, CARHSP1, SNURF, SEL1L2, G3BP1, COPS4, SRSF7, H1-4, CCNL2,
TRIM69, ZNF821, NSL1, MAGOH, CWC25, NXT1, PARP12, STAU1, CDC5L, U2AF1L4, ETAA1, SQSTM1, BCL11A, PIWIL1, LUC7L3, ICE1, ZC3H12B, TRUB2, SNRNP70, ELL, SDE2, PRCC, GADD45A, GRSF1, SRRM1,
PLCB1, DIS3L2, SRPK2, SAP130, UBASH3A, BAZ2A, RPUSD4, DAZAP2, RPUSD3, SMC6, LARP1B, PPIH, YBX1, CXXC1, SDCBP2, PABPC4L, MECOM, EXO5, FEV, SCNM1, SFPQ, EIF4E2, BCLAF3, ATXN2L, ANGEL2,
PRKN, AGO3, LARP1, RAC1, AKAP17A, GLIS2, LIMD1, PHF5A, HNRNPAB, KLF15, IGF2BP3, FRG1, TIMM50, HNRNPK, IL16, NONO, GCNT1, RBM11, EIF4A3, RBM14, PRPF3, AJUBA, EP400, PABPC1L2B, U2AF2,
SETD1A, GPATCH2, RMI2, GARIN3, POLI, CYGB, TIAL1, DDX1, RFXAP, MAML1, ZC3H13, ABITRAM, NSRP1, NR3C1, SRSF3, USP36, GCAT, MOV10, PIWIL2, APOBEC3H, GRK5, PLRG1, IQCH, HSPA1B, ROCK1,
SETD1B, CD2BP2, CRAMP1, TCIM, RNF113A, SNURFL, ZC3H12A, FBXL4, SF3A2, SNCAIP, RBPMS, DHX9, CNOT9, RBFOX1, GIGYF2, UBAP2L, HECA, HSPA1A, TCF15, SAP18, CDC25C, PAN2, DCP1B, ALKBH5, PLAG1,
HELZ, ISG20, TGS1, TDRD9, EXOSC7, PHF7, UBAP2, GSC, SNRPA1, PCBP1, ASCC2, CTSG, PHAX, FASTK, CDK11A, ZNF621, DZIP1, SNRPC, LIN28A, POU4F2, CMA1, ARC, RBBP6, THOC6, ZC3H12C,
DDX46, HNRNPL, SRSF2, YTHDC2, SREK1, SNRPGP15, PASD1, FIBP, SRSF12, RBM27, TCERG1, WRN, NYNRIN, EIF4G1, PRPF40B, NPAT, RBM4B, MOBP, APOBEC3D, ELOA, DDX39B, SARNP, HSPB6, SIRAL1, BARD1,
RBM15, SYF2, SAMD4B
